# ZNF117 (zinc finger protein 117)

Organism: Homo sapiens
Source: ChEA3 tissue library, liver
Content: genes co-expressed with the factor in samples of this tissue

Co-expressed genes (300):
ERV3-1, ZNF83, ZNF43, DMTF1, ZNF431, ZNF626, CDKL5, ZNF708, MBD5, ABO, ZNF528, ZSCAN30, FAM227A, ZNF107, ADD3, KLF8, MRTFB, ARID2, ZNF737, TET2, BPTF, PRKACB, ZNF655, CTPS2, ARHGEF9,
ZNF486, PAN3, PTPN12, SMAD2, USP33, DDX17, NPEPPS, RCOR3, BCLAF3, TIA1, VPS8, CLHC1, SRRM2, STX7, CTTN, EFCAB13, SENP7, ZNF440, KCNJ16, OGT, POLI, TMEM185A, RP11-488L18.4, TGFB2, DPY19L3,
ZBED5, TESMIN, INPP4B, SHISA9, HCAR1, LENG8, FNBP1L, RCAN3, PPP1R9A, MAST4, SLC24A3, RFX3, ZDHHC21, ZNF808, SANBR, PCYT1B, ERBB4, ZNF532, ZNF92, SPEF2, ZNF260, APELA, ZNF160, EPB41L4A, ZNF714,
HOOK3, TUT4, KMT2C, RAB27B, ZNF827, GRIP1, NKTR, DENND2C, MED13L, MYSM1, BICRAL, C1GALT1P2, PCGF3, TEX9, PCDHA10, HELB, DNAH10OS, ZNF493, CEP135, ANKRD50, C12orf76, CDK19, EIF4G3, KAT6A, RP11-124L9.2,
MAP3K1, ARHGAP6, SRGAP1, THOC2, HNRNPA1P14, TRIM13, MYO9A, KIAA0753, PIK3CB, HTN3, LRRC37A3, ZNF347, RP11-255H23.2, INKA2, NSD3, RNF38, SSBP2, CSPG4P12, ZFC3H1, PCMTD1, MARCHF6, COL10A1, PHKB, ZNF91, ZNF571,
PHC3, CALM3, ZNF334, ZNF611, TMC4, ZFP42, LGALSL, LCOR, NEGR1, RALGAPB, ZNF519, KCNRG, TTC3, RP11-619A10.1, ATF7IP, MOSPD2, PTBP2, SEPTIN7, MAPK10, TNRC18P1, ITIH6, SRSF6, ZNF542P, MAML3, SHANK2,
TMEM182, CDH26, RAB31, FTH1P2, ARMCX6, ZNF33B, CEP68, ZNF432, STXBP3, SDK2, NAP1L1, ZNF701, ZNF793, ZNF610, GSE1, CFLAR, DCAF16, RERG, EGF, EPS15L1, ELOVL7, MAP4K5, GRM6, ENDOD1, PRLR,
ZNF549, SECISBP2, ANKRD36, MECP2, ARHGEF38, TRIM52, PRR36, MED13, DNAJC10, MCTP1, ABI2, CCT6A3P, AP1S2, SAXO6, CEP95, ARL15, ZNF621, MED28, MITF, ZNF525, GATA3, MMD, L3MBTL1, CHD6, STAU2,
GOLGB1, RP11-311D14.1, ZNF826P, GABBR1, TPM3P9, EPHA10, PCDHB16, AC112229.1, PRRT2, RILPL1, UIMC1, CMIP, GRK3, MYO6, CCDC14, NFAT5, UBN2, TRMT9B, CEP290, MSANTD3-TMEFF1, EMSY, LRRC37A2, AMOT, WSB1, GPD2,
FER, PCDHA4, NBEA, ZNF445, TRPS1, ATP9A, PGR, LEPROT, GCNT4, PNISR, TDRP, MED12L, RAB3IP, YTHDC1, NUFIP2, ZBTB34, ADNP, PCDHA5, NHLH2, TSPAN18, MYEF2, CMAHP, TEAD2, ZNF138, MEIS1,
PWWP2A, MCOLN3, C18orf54, TPM1, ZNF397, ELF1, SKIL, ADAMTS19, ESCO1, METTL22, ZKSCAN8, BRWD3, ARSG, NAALADL2, HERC2P9, TLK2, MTRNR2L12, SBSPON, NPIPB3, DNM3, RP11-486B10.4, TPTEP1, SPAG17, ZFP62, ALG13,
MTRNR2L1, STK38, ARFGEF1, PABIR2, CH17-258A22.4, PLXDC2, PSME3IP1, MTA3, AL356053.1, ZNF121, ZNF234, OLA1P3, DACH1, ZNF836, SOS1, RP11-169L17.3, PRR12, KPNA5, ASTN2, GAB1, PDGFC, SLC6A4, SMAD5, SRPK2, TVP23A
